Organism: Mus musculus
Source: miEAA, miRWalk GO mature

microRNAs (20):
- mmu-let-7b-5p
- mmu-miR-124-3p
- mmu-miR-149-5p
- mmu-miR-15a-5p
- mmu-miR-17-5p
- mmu-miR-181a-5p
- mmu-miR-19b-3p
- mmu-miR-1a-3p
- mmu-miR-223-3p
- mmu-miR-24-3p
- mmu-miR-301b-3p
- mmu-miR-30e-5p
- mmu-miR-324-3p
- mmu-miR-340-5p
- mmu-miR-362-5p
- mmu-miR-425-5p
- mmu-miR-541-5p
- mmu-miR-758-3p
- mmu-miR-7b-5p
- mmu-miR-9-5p

microRNA set: GO0003774 motor activity
